Set: abnormal t cell differentiation
Species: Mus musculus (genes given as human orthologs)
Database: Harmonizome dataset MPO Gene-Phenotype Associations
Description: atypical production of or inability to produce mature T cells, and/or accumulation of T cell precursors (Mammalian Phenotype Ontology, MP_0002145)
Link: http://www.informatics.jax.org/searches/Phat.cgi?id=MP:0002145
Set type: phenotype
Association: gene-phenotype associations from phenotyping studies of knockout mice
Measurement: association by various assays depending on phenotype

Genes (418):
EPHB6 JAK3 FOXN1 PTCRA THEMIS TNFRSF21 DTX1 PDCD1LG2 TSPAN32 BATF FYB1 HNRNPLL PCSK1 BHLHE41 CTLA4 RAG1 AIRE TET2 G6PC2 IL17F ST8SIA1 PTPN9 IL13 LRFN2 IL27
NHEJ1 MAP3K14 BCL2L11 GADD45G LIG4 SPI1 LY9 GADD45B PSMB11 ST14 STAT6 PTGER4 HAVCR2 RPL22 RAP1A BCL2L1 ARHGEF6 BCL11A HAX1 RELB EIF2AK2 IL15 ID3 GFI1 MAML1
NCOR1 HLA-DMA IL17A MCL1 IL1R1 PRKCH ATM SMAD3 CCR5 NOS2 CARM1 CD151 VAV1 STAT1 HLA-A FOS CCR9 ASXL1 TP53BP1 TWSG1 ZBTB7B RGS2 DOK1 PLAU TCF4
MMP9 FASLG FOXP3 SYK GPR15 RAD50 ICOSLG IL15RA TBX21 MTA2 RASSF5 REL SPTA1 ZAP70 JAK1 BAD ZEB1 CRLF2 STK17B IL20RB GRAP2 IL6 RC3H1 IRF4 ITGAL
LAPTM5 TERC CARMIL2 MAPK3 STK4 CD83 CORO1A CUX1 TP53 RAG2 RORC RUNX1 IL23R TBC1D10C STAT2 LAX1 GNAI2 IGHM CTSE NFKB2 CBLB GRAP GATA3 SGPL1 TNFRSF18
TRAF3 E2F4 PRF1 TSLP RELA TNFSF12 HIVEP3 CD48 IMPDH1 CBX2 IL23A PARL HSH2D MAPK8 SOCS1 IL4 FOXO3 TDP2 TCF7 IRF1 TPP2 NPY1R CBL CTSD ETS1
ITGAM RUNX3 SLA BTLA C3AR1 GADD45A PPM1D SELENOK PTPRC TFAP4 LCP2 RFTN1 CCNB2 PIM2 IL2RA ARID5B CACNB4 UBE2N GIMAP1-GIMAP5 CD3G LAT2 ZNF335 CADM1 MAP3K2 NFKB1
MALT1 MMP19 SIRT6 ELK4 IL27RA CD1D NOD2 HCLS1 IL2RG PTPRCAP KIT CD81 CISH LYL1 XRCC6 TNFRSF14 RNF8 RUVBL2 HELLS PPP3CA B3GNT2 CIITA CBFB PNP SOX13
CD86 IFNGR2 IL6ST TRAF1 CD3E JUND ZBTB32 ESR1 RCAN1 COMMD3-BMI1 CD74 HRH1 CD3D CD274 E2F1 WIPF1 PLA2G6 PTPN2 DCLRE1C EWSR1 HTRA2 CLEC6A CDKN1B SAMSN1 FYN
MDM2 TNFSF13 TRAF5 TNFSF11 ELF4 SH2D2A CYLD MCM4 CDKN1A GPR132 SLC39A3 FCER1G ZC3H12D MBP RAC2 CD8B SKIL LEP IL21R TCF12 PAWR TYROBP BHLHE40 IL12B CDK6
CD40LG DBNL CCR6 BCLAF1 MSI2 CXCR4 TESPA1 JAG2 NFKBIA KITLG PGM3 MAPK14 ITK NDFIP1 ADCYAP1 IL5RA TNFRSF4 IL12RB2 NCOA3 TNFRSF9 CARD11 HR SATB1 PFDN1 BCL10
PSME3 BCL2 KLF13 NFKBID STAT5B TNFSF4 LEPR LAMA2 CCND3 IFNB1 DUSP4 CRH TAP1 AHNAK ACKR4 NCKAP1L KMT2E CD4 SAC3D1 CD7 TIGIT SIT1 PRKDC SELL KAT6A
UNC93B1 FAS CCR2 CCL5 BCL11B TNFRSF13C MARCHF7 CD2AP NUP98 FLT3LG IL2RB NFATC1 ZBTB1 DGKZ CRTAM DOCK2 MYC ARHGEF1 LBR AFF1 DIAPH1 LCK BCL6B COL10A1 NEDD4
PPP3CB DOCK8 IKZF3 RNF168 PSMB10 MARCHF1 TNFRSF11A SUCNR1 HAVCR1 DCK NFAT5 TRIM21 CD226 SASH3 BIRC3 RNF128 MAP3K8 MXI1 MYB NCAPH2 APPL1 IL31RA ICOS CD276 RASGRP1
RIPK2 DNMT3B SKAP1 TCF3 CD5 RSAD2 XRCC5 CD28 CD79A ITPKB PRKCE TNFRSF1B TBATA HLA-DQB1 TXNIP BIRC2 TNFSF10 PIK3CG CD5L CD8A E2F2 MTOR ERAP1 TNFSF14 PAX1
PRKCQ SEMA4A SNAI2 SH2D1A KSR1 WAS TRAF2 TNFSF13B MOG IKZF1 ITGAX PTPN22 ITGAD CLPP PKNOX1 TYK2 STAT4 DUSP10 CDKN2A CD44 ORAI1 LIF IL7R LAT TNFRSF25
MAP4K3 MAPK9 IL21 IL2 NLK SPN IL10 PTGER1 IL17RA MAP4K1 IL4R CD247 NFKBIE NOTCH1 ITGB2 RHOH PGAP3 TOX
